# Propranolol

Organism: Homo sapiens
Source: Harmonizome dataset HMDB Metabolites of Enzymes
Set type: metabolite
Association: protein-metabolite associations by manual literature curation
Measurement: association by literature curation

A propanolamine that is propan-2-ol substituted by a propan-2-ylamino group at position 1 and a naphthalen-1-yloxy group at position 3. (Chemical Entities of Biological Interest Ontology, CHEBI_8499)

Genes (12):
ADK ADRB1 ADRB2 ADRB3 AMPD1 AMPD2 AMPD3 APRT CYP1A2 CYP2D6 HTR1A HTR1B

Link: http://www.hmdb.ca/metabolites/HMDB01849
